# Fexofenadine H1-Antihistamine Action

Organism: Rattus norvegicus
Source: SMPDB, Enrichment Map gene sets
Note: members projected from human orthologs

Genes (7):
Prkcb Itpr1 Plcb1 Nfkb1 Hrh1 Gnb1 Gnaq

Identifier: SMP0060218
